Lymphoedema_nonsyndromic
Homo sapiens, PanelApp Australia gene panels (green: diagnostic grade; amber: borderline; red: low evidence)

This panel was developed and is maintained by VCGS.

Parent terms: is a Cardiovascular disorders

Genes on the panel (24):
- GJA1 (gap junction protein alpha 1): green, (unknown)
- SOX18 (SRY-box transcription factor 18): green, (unknown)
- VEGFC (vascular endothelial growth factor C): green, (monoallelic; Lymphatic malformation 4, MIM#615907) PMID:23410910 PMID:24744435
- ADAMTS3 (ADAM metallopeptidase with thrombospondin type 1 motif 3): green, (biallelic; Hennekam lymphangiectasia-lymphedema syndrome 3 (618154))
- CELSR1 (cadherin EGF LAG seven-pass G-type receptor 1): green, (monoallelic; Lymphatic malformation 9, MIM# 619319) PMID:31215153 PMID:31403174
- KIF11 (kinesin family member 11): amber, (monoallelic; Microcephaly with or without chorioretinopathy, lymphoedema, or mental retardation, MIM# 152950; MONDO:0007918) PMID:22284827 PMID:25115524
- ARAF (A-Raf proto-oncogene, serine/threonine kinase): amber, (x-linked; Lymphatic malformation, MONDO:0019313, ARAF-related) PMID:31263281
- ERG (ETS transcription factor ERG): green, (monoallelic; Lymphatic malformation 14, MIM#	620602) PMID:36928819
- ANGPT2 (angiopoietin 2): green, (both monoallelic and biallelic (but biallelic mutations cause a more severe disease form); Lymphatic malformation-10, MIM#619369; Primary lymphoedema) PMID:32908006 PMID:34876502
- FLT4 (fms related receptor tyrosine kinase 4): green, (unknown)
- FOXC2 (forkhead box C2): green, (unknown)
- ARAP3 (ArfGAP with RhoGAP domain, ankyrin repeat and PH domain 3): amber, (monoallelic; Lymphoedema, MONDO:0019297, ARAP3-related) PMID:32908855
- GATA2 (GATA binding protein 2): green, (unknown)
- HGF (hepatocyte growth factor): green, (monoallelic; Lymphoedema, MONDO:0019297, HGF-related) PMID:38676400 PMID:38791500
- FAT4 (FAT atypical cadherin 4): green, (unknown)
- GJC2 (gap junction protein gamma 2): green, (unknown)
- MDFIC (MyoD family inhibitor domain containing): green, (biallelic; Lymphatic malformation 12 - MIM#620014)
- RORC (RAR related orphan receptor C): amber, (monoallelic; Lymphoedema) PMID:32960152
- PTPN14 (protein tyrosine phosphatase non-receptor type 14): green, (biallelic; Choanal atresia and lymphedema	MIM#613611) PMID:20826270
- TIE1 (tyrosine kinase with immunoglobulin like and EGF like domains 1): green, (monoallelic; Lymphatic malformation 11, MIM#	619401) PMID:32947856 PMID:24764452
- PIEZO1 (piezo type mechanosensitive ion channel component 1 (Er blood group)): green, (unknown)
- IKBKG (inhibitor of nuclear factor kappa B kinase regulatory subunit gamma): green, (unknown)
- EPHB4 (EPH receptor B4): green, (unknown)
- CCBE1 (collagen and calcium binding EGF domains 1): green, (unknown)
